Organism: Mus musculus
Source: miEAA, GO Annotations indirect mature

microRNAs (3):
- mmu-miR-124-3p
- mmu-miR-19b-3p
- mmu-miR-30e-5p

microRNA set: positive regulation of protein processing in phagocytic vesicle (GO:1903923)
